Organism: Rattus norvegicus
Source: miEAA, GO Annotations indirect mature

microRNAs (1):
- rno-miR-200a-3p

microRNA set: beta-catenin-TCF7L2 complex (GO:0070369)
